# Lethargy

Organism: Rattus norvegicus
Source: Rat Genome Database disease ontology annotations
Evidence codes: ISO sequence orthology

A general state of sluggishness, listless, or uninterested, with being tired, and having difficulty concentrating and doing simple tasks. It may be related to DEPRESSION or DRUG ADDICTION.

Genes annotated directly (29):
- Pura (purine rich element binding protein A): ISO from ClinVar PMID:25741868
- Atg5 (autophagy related 5): ISO from CTD PMID:26568842
- Nbn (nibrin): ISO from ClinVar PMID:25741868
- Atg7 (autophagy related 7): ISO from CTD PMID:26568842
- Braf (B-Raf proto-oncogene, serine/threonine kinase): ISO from ClinVar PMID:17551924
- Setd1b (SET domain containing 1B, histone lysine methyltransferase): ISO from ClinVar PMID:25741868
- Dbt (dihydrolipoamide branched chain transacylase E2): ISO from ClinVar PMID:16579849
- Ass1 (argininosuccinate synthase 1): ISO from ClinVar PMID:12815590
- Tuba1a (tubulin, alpha 1A): ISO from ClinVar
- Slc4a1 (solute carrier family 4 member 1 (Diego blood group)): ISO from ClinVar PMID:25741868
- Cftr (CF transmembrane conductance regulator): ISO from ClinVar PMID:25741868
- Scn2a (sodium voltage-gated channel alpha subunit 2): ISO from ClinVar PMID:25741868
- Atp1a2 (ATPase Na+/K+ transporting subunit alpha 2): ISO from ClinVar PMID:16538223
- Kat6a (lysine acetyltransferase 6A): ISO from ClinVar PMID:25741868
- Ski (Ski proto-oncogene): ISO from ClinVar PMID:19114989
- Abat (4-aminobutyrate aminotransferase): ISO from CTD PMID:10407778
- Hadhb (hydroxyacyl-CoA dehydrogenase trifunctional multienzyme complex subunit beta): ISO from ClinVar PMID:25741868
- Alms1 (ALMS1, centrosome and basal body associated protein): ISO from ClinVar PMID:25741868
- Gys2 (glycogen synthase 2): ISO from ClinVar PMID:16199547
- Fgd1 (FYVE, RhoGEF and PH domain containing 1): ISO from ClinVar PMID:11093277
- Tango2 (transport and golgi organization 2 homolog): ISO from ClinVar PMID:16199547
- Cdc42 (cell division cycle 42): ISO from ClinVar PMID:25741868
- Piga (phosphatidylinositol glycan anchor biosynthesis, class A): ISO from ClinVar PMID:25741868
- Stag1 (STAG1 cohesin complex component): ISO from ClinVar
- Kcnt1 (potassium sodium-activated channel subfamily T member 1): ISO from ClinVar PMID:25326635
- Ivd (isovaleryl-CoA dehydrogenase): ISO from ClinVar PMID:25741868
- Il1b (interleukin 1 beta): ISO from CTD PMID:22143887
- Galt (galactose-1-phosphate uridylyltransferase): ISO from ClinVar PMID:10070616
- Ndufv1 (NADH:ubiquinone oxidoreductase core subunit V1): ISO from ClinVar PMID:23631824

Identifier: DOID:9008617
Parent terms: is a Neurobehavioral Manifestations
